Organism: Homo sapiens
Source: GTRD 20.06 (part 3 of 5)
Method: at least one ChIP-seq meta-cluster of the factor in the promoter, -1000 to +100 bp from the transcription start site

Bound genes, continued:
ENSG00000279450, ENSG00000279491, ENSG00000279539, ENSG00000279584, ENSG00000279590, ENSG00000279591, ENSG00000279605, ENSG00000279609, ENSG00000279613, ENSG00000279637, ENSG00000279679, ENSG00000279689, ENSG00000279691, ENSG00000279692, ENSG00000279700, ENSG00000279708, ENSG00000279742, ENSG00000279746, ENSG00000279753, ENSG00000279791, ENSG00000279799, ENSG00000279827, ENSG00000279833, ENSG00000279840, ENSG00000279859,
ENSG00000279861, ENSG00000279865, ENSG00000279877, ENSG00000279879, ENSG00000279886, ENSG00000279901, ENSG00000279986, ENSG00000279988, ENSG00000280040, ENSG00000280042, ENSG00000280046, ENSG00000280129, ENSG00000280139, ENSG00000280161, ENSG00000280186, ENSG00000280187, ENSG00000280211, ENSG00000280233, ENSG00000280247, ENSG00000280277, ENSG00000280302, ENSG00000280303, ENSG00000280312, ENSG00000280331, ENSG00000280367,
ENSG00000280417, ENSG00000280426, ENSG00000280431, ENSG00000280440, ENSG00000280530, ENSG00000280571, ENSG00000280607, ENSG00000280671, ENSG00000280717, ENSG00000280734, ENSG00000280778, ENSG00000280890, ENSG00000280893, ENSG00000280916, ENSG00000280987, ENSG00000281010, ENSG00000281039, ENSG00000281311, ENSG00000281325, ENSG00000281348, ENSG00000281501, ENSG00000281808, ENSG00000282278, ENSG00000282381, ENSG00000282413,
ENSG00000282527, ENSG00000282682, ENSG00000282827, ENSG00000282836, ENSG00000282840, ENSG00000282870, ENSG00000282988, ENSG00000282995, ENSG00000283010, ENSG00000283143, ENSG00000283155, ENSG00000283189, ENSG00000283196, ENSG00000283208, ENSG00000283224, ENSG00000283234, ENSG00000283332, ENSG00000283352, ENSG00000283367, ENSG00000283411, ENSG00000283515, ENSG00000283528, ENSG00000283549, ENSG00000283563, ENSG00000283577,
ENSG00000283580, ENSG00000283590, ENSG00000283618, ENSG00000283619, ENSG00000283635, ENTPD1-AS1, ENTPD2, ENTPD3-AS1, ENTPD4, ENTPD5, ENTPD6, ENTPD7, ENTR1, ENTREP3, ENY2, EOGT, EOLA1, EOLA1-DT, EOLA2, EOLA2-DT, EP300, EP300-AS1, EP400, EP400P1, EPB41,
EPB41L1, EPB41L2, EPB41L4B, EPB41L5, EPC1, EPC1-AS1, EPC2, EPCAM, EPCIP-AS1, EPDR1, EPG5, EPHA2, EPHA3, EPHA5, EPHA5-AS1, EPHB2, EPHB3, EPHB4, EPHX1, EPHX2, EPM2A, EPM2A-DT, EPM2AIP1, EPN1, EPOR,
EPRS1, EPS15, EPS15L1, EPS8, EPS8L1, ERAL1, ERAP1, ERBB2, ERBB3, ERBB4, ERBIN, ERC1, ERCC1, ERCC2, ERCC3, ERCC4, ERCC5, ERCC6, ERCC6L, ERCC6L2, ERCC6L2-AS1, ERCC8, ERF, ERG28, ERGIC1,
ERGIC2, ERGIC3, ERH, ERI1, ERI2, ERI3, ERICH1, ERICH6, ERICH6-AS1, ERLEC1, ERLIN1, ERLIN2, ERMARD, ERMP1, ERN1, ERO1A, ERO1B, ERP29, ERP44, ERRFI1, ERV3-1, ERVK3-1, ESCO1, ESCO2, ESD,
ESF1, ESPL1, ESPN, ESR2, ESRP2, ESRRA, ESRRG, ESS2, ESYT1, ESYT2, ETAA1, ETF1, ETFA, ETFB, ETFBKMT, ETFDH, ETFRF1, ETNK1, ETNK1-DT, ETNK2, ETS1, ETS2, ETV2, ETV3, ETV4,
ETV5, ETV6, ETV7, EVA1A, EVA1B, EVA1C, EVC2, EVI5, EVI5L, EVL, EVPLL, EWSAT1, EWSR1, EXD1, EXD2, EXD3, EXO1, EXO5, EXOC1, EXOC2, EXOC3, EXOC3L1, EXOC3L4, EXOC5, EXOC6B,
EXOC7, EXOC8, EXOG, EXOSC1, EXOSC10, EXOSC2, EXOSC3, EXOSC4, EXOSC5, EXOSC6, EXOSC7, EXOSC8, EXOSC9, EXT1, EXT2, EXTL2, EXTL3, EXTL3-AS1, EYA1, EYA3, EYA4, EYS, EZH1, EZH2, EZR,
F11-AS1, F12, F2R, F2RL1, F5, F8, FAABTP, FAAH, FAAP100, FAAP20, FAAP24, FABP5, FABP5P3, FABP6, FADD, FADS1, FADS2, FADS3, FAF1, FAF2, FAH, FAHD1, FAHD2A, FAHD2B, FAIM,
FALEC, FAM110A, FAM111A, FAM111A-DT, FAM114A1, FAM114A2, FAM117A, FAM117B, FAM120A, FAM120AOS, FAM120B, FAM120C, FAM124A, FAM131A, FAM131B-AS2, FAM131C, FAM133A, FAM133B, FAM135A, FAM135A-AS1, FAM13A, FAM13B, FAM13C, FAM149B1, FAM151B,
FAM151B-DT, FAM156A, FAM161A, FAM161B, FAM162A, FAM167A, FAM168A, FAM168B, FAM169A, FAM169BP, FAM171A1, FAM171A2, FAM171B, FAM174A, FAM174A-DT, FAM174C, FAM184A, FAM185A, FAM187A, FAM193A, FAM193B, FAM199X, FAM204A, FAM20B, FAM20C,
FAM216A, FAM217B, FAM218A, FAM219A, FAM219B, FAM21EP, FAM220A, FAM221A, FAM222A, FAM222B, FAM227A, FAM227B, FAM228B, FAM229B, FAM234A, FAM234B, FAM239C, FAM241A, FAM241B, FAM24B, FAM32A, FAM3A, FAM3C, FAM43A, FAM47E,
FAM47E-STBD1, FAM50A, FAM50B, FAM53A, FAM53B, FAM76A, FAM76B, FAM78B, FAM81A, FAM86B1, FAM86B2, FAM86B3P, FAM86C1P, FAM86DP, FAM86EP, FAM86GP, FAM86HP, FAM86JP, FAM89A, FAM8A1, FAM91A1, FAM9B, FAN1, FANCA, FANCB,
FANCD2, FANCE, FANCG, FANCI, FANCL, FANCM, FANK1, FANK1-AS1, FAR1, FAR2-AS1, FARP1, FARP2, FARS2, FARSA, FARSA-AS1, FARSB, FAS, FASN, FASTK, FASTKD1, FASTKD2, FASTKD3, FASTKD4, FASTKD5, FAT1,
FAT2, FAT4, FAU, FAUP4, FAXC, FAXDC2, FBF1, FBH1, FBL, FBLN1, FBLN2, FBLN7, FBN1, FBN1-DT, FBN2, FBRS, FBRSL1, FBXL12, FBXL13, FBXL14, FBXL15, FBXL16, FBXL17, FBXL18, FBXL19,
FBXL20, FBXL4, FBXL5, FBXL6, FBXL7, FBXL8, FBXL9P, FBXO11, FBXO15, FBXO16, FBXO17, FBXO2, FBXO21, FBXO22, FBXO24, FBXO25, FBXO27, FBXO28, FBXO30, FBXO31, FBXO32, FBXO33, FBXO34, FBXO34-AS1, FBXO36,
FBXO38, FBXO4, FBXO41, FBXO42, FBXO43, FBXO44, FBXO45, FBXO46, FBXO48, FBXO5, FBXO6, FBXO7, FBXO8, FBXO9, FBXW11, FBXW2, FBXW4, FBXW5, FBXW7, FBXW8, FBXW9, FCF1, FCGRT, FCHO2, FCHSD2,
FCMR, FCRL5, FCRLA, FCSK, FDFT1, FDPS, FDX1, FDX2, FDXACB1, FDXR, FECH, FEM1A, FEM1B, FEM1C, FEN1, FENDRR, FER, FERMT1, FERMT2, FERRY3, FEZ2, FGD1, FGD2, FGD3, FGD5-AS1,
FGD6, FGF1, FGF11, FGF12, FGF14-AS2, FGF14-IT1, FGF18, FGF22, FGF5, FGF7, FGF8, FGF9, FGFR1, FGFR1OP2, FGGY, FH, FHIP1A, FHIP1A-DT, FHIP1B, FHIP2A, FHIP2B, FHIT, FHL1P1, FHL2, FHL3,
FHOD1, FHOD3, FIBCD1, FIBP, FICD, FIG4, FIGN, FIGNL1, FILIP1L, FIP1L1, FIRRE, FIRRM, FIS1, FITM2, FIZ1, FJX1, FKBP10, FKBP14, FKBP15, FKBP1A, FKBP2, FKBP3, FKBP4, FKBP5, FKBP7,
FKBP9, FKBPL, FKRP, FKTN, FKTN-AS1, FLAD1, FLCN, FLG-AS1, FLII, FLJ13224, FLJ30679, FLJ33534, FLJ38576, FLNA, FLNB, FLNC, FLNC-AS1, FLOT1, FLRT2, FLRT2-AS1, FLRT3, FLT3LG, FLVCR1, FLVCR1-DT, FLYWCH1,
FLYWCH2, FMC1, FMC1-LUC7L2, FMN2, FMNL1, FMNL2, FMNL3, FMO5, FMR1, FMR1-AS1, FN3KRP, FNBP1, FNBP1L, FNBP4, FNDC1, FNDC1-AS1, FNDC3A, FNDC3B, FNIP1, FNIP2, FNTA, FNTB, FO704657.1, FOCAD, FOCAD-AS1,
FOS, FOSB, FOSL1, FOSL2, FOXA1, FOXA3, FOXC1, FOXC2, FOXD1, FOXF1, FOXJ2, FOXJ3, FOXK1, FOXK2, FOXM1, FOXN2, FOXN3, FOXO1, FOXO3, FOXP1, FOXP2, FOXP4, FOXP4-AS1, FOXRED1, FOXRED2,
FP565171.1, FPGS, FPGT, FPGT-TNNI3K, FRA10AC1, FRAS1, FRAT1, FRAT2, FREM1, FRG1, FRG1-DT, FRG1BP, FRG1CP, FRG1FP, FRG1HP, FRMD4B, FRMD6, FRMD6-AS1, FRMD8, FRS2, FRS3, FRYL, FSAF1, FSCN1, FSD1,
FSD1L, FSIP1, FST, FSTL3, FTCD, FTCDNL1, FTH1, FTO, FTSJ1, FTSJ3, FTX, FUBP1, FUBP3, FUCA2, FUNDC1, FUNDC2, FUOM, FURIN, FUS, FUT4, FUT5, FUT8, FUZ, FXN, FXR1,
FXR2, FXYD5, FYN, FYRD1, FYTTD1, FZD1, FZD3, FZD4, FZD4-DT, FZD5, FZD6, FZD8, FZD9, FZR1, G2E3, G2E3-AS1, G3BP1, G3BP2, G6PC3, G6PD, GAA, GAB1, GAB2, GABARAP, GABARAPL1,
GABBR1, GABPA, GABPB1, GABPB2, GABRB1, GABRQ, GAD1, GADD45A, GADD45B, GADD45GIP1, GAK, GALC, GALE, GALK1, GALK2, GALNS, GALNT1, GALNT10, GALNT11, GALNT13, GALNT15, GALNT18-AS1, GALNT2, GALNT3, GALNT6,
GALNT7, GALNT7-DT, GALNT9, GALT, GAMT, GAN, GANAB, GANC, GAP43, GAPDH, GAPVD1, GAR1, GAR1-DT, GAREM1, GAREM2, GARIN5A, GARNL3, GARRE1, GARS1, GART, GAS2, GAS2L1, GAS2L3, GAS5, GAS7,
GASK1B, GASK1B-AS1, GATA2, GATA3, GATA3-AS1, GATAD1, GATAD2A, GATAD2B, GATB, GATC, GATD1, GATD1-DT, GATD3, GATM, GBA1, GBA1LP, GBA2, GBE1, GBF1, GBX2, GBX2-AS1, GCA, GCAT, GCC1, GCC2,
GCC2-AS1, GCDH, GCFC2, GCH1, GCHFR, GCLC, GCLM, GCN1, GCNT1, GCOM1, GCSH, GDAP1, GDAP2, GDE1, GDF11, GDF15, GDF5, GDF9, GDI2, GDPD1, GDPD5, GDPGP1, GEM, GEMIN2, GEMIN4,
GEMIN5, GEMIN6, GEMIN7, GEMIN8, GEN1, GET1, GET3, GET4, GFAP, GFER, GFI1, GFI1B, GFM1, GFM2, GFOD1, GFOD2, GFOD3P, GFPT1, GFPT2, GFUS, GGA1, GGA2, GGA3, GGACT, GGCT,
GGCX, GGH, GGNBP2, GGPS1, GGT7, GHET1, GHITM, GHRHR, GID4, GID8, GIGYF2, GIHCG, GIN1, GINM1, GINS1, GINS2, GINS3, GINS4, GIPC1, GIPC2, GIPR, GIT1, GIT2, GJB3, GJC1,
GK, GK5, GLA, GLB1, GLB1L, GLCCI1, GLCE, GLE1, GLG1, GLI1, GLI2, GLI3, GLI4, GLIPR1, GLIPR1L1, GLIPR1L2, GLIPR2, GLIS3, GLMN, GLMP, GLO1, GLOD4, GLRB, GLRX2, GLRX3,
GLRX5, GLS, GLS2, GLT8D1, GLT8D2, GLTC1, GLTP, GLUD1, GLUD1P2, GLUD1P3, GLUL, GLYATL1, GLYCTK, GLYR1, GM2A, GMCL1, GMDS-DT, GMEB1, GMEB2, GMFB, GMFG, GMNN, GMPPA, GMPPB, GMPR2,
GMPS, GNA11, GNA12, GNA13, GNA15-DT, GNAI1, GNAI2, GNAI3, GNAO1, GNAO1-DT, GNAQ, GNAS, GNAS-AS1, GNAZ, GNB1, GNB1-DT, GNB1L, GNB2, GNB4, GNE, GNG11, GNG12-AS1, GNG2, GNG3, GNG4,
GNG7, GNL1, GNL2, GNL3, GNL3L, GNLY, GNPAT, GNPDA1, GNPDA2, GNPNAT1, GNPTAB, GNPTG, GNRHR2, GNS, GOLGA1, GOLGA2, GOLGA3, GOLGA4, GOLGA4-AS1, GOLGA5, GOLGA6L9, GOLGA7, GOLGA8B, GOLGB1, GOLIM4,
GOLM2, GOLPH3, GOLT1A, GOLT1B, GON4L, GON7, GOPC, GORAB, GORAB-AS1, GORASP1, GORASP2, GOSR1, GOSR2, GOT1, GOT1-DT, GOT2, GPAA1, GPALPP1, GPAM, GPANK1, GPAT3, GPAT4, GPATCH11, GPATCH2, GPATCH2L,
GPATCH3, GPATCH4, GPATCH8, GPBP1, GPBP1L1, GPC1, GPCPD1, GPD1L, GPD2, GPER1, GPHN, GPHRA, GPHRB, GPI, GPKOW, GPLD1, GPN1, GPN2, GPN3, GPR101, GPR107, GPR108, GPR137, GPR137B, GPR137C,
GPR146, GPR156, GPR157, GPR158, GPR161, GPR162, GPR17, GPR176, GPR176-DT, GPR180, GPR19, GPR199P, GPR20, GPR3, GPR37, GPR37L1, GPR39, GPR63, GPRASP3, GPRC5A, GPRC5B, GPRC5C, GPRC5D-AS1, GPRIN1, GPS1,
GPS2, GPSM1, GPSM2, GPSM3, GPT2, GPX1, GPX4, GRAMD1A, GRAMD1B, GRAMD1C, GRAMD2B, GRAMD4, GRB2, GRHL1, GRHL2, GRHL3, GRHPR, GRIFIN, GRIK4, GRINA, GRIP1, GRIPAP1, GRK2, GRK4, GRK5,
GRK6, GRM8, GRN, GRPEL1, GRPEL2, GRSF1, GRWD1, GS1-24F4.2, GSAP, GSDMC, GSDMD, GSDME, GSE1, GSEC, GSK3A, GSK3B, GSK3B-DT, GSKIP, GSPT1, GSPT2, GSR, GSS, GSTA4, GSTCD, GSTK1,
GSTM3, GSTO1, GSTO2, GSTP1, GSTZ1, GTF2A1, GTF2A1-AS1, GTF2A2, GTF2B, GTF2E1, GTF2E2, GTF2F1, GTF2F2, GTF2H1, GTF2H2C, GTF2H3, GTF2H4, GTF2H5, GTF2I, GTF2IP12, GTF2IP4, GTF2IRD1, GTF2IRD1P1, GTF3A, GTF3C1,
GTF3C2, GTF3C2-AS2, GTF3C3, GTF3C4, GTF3C5, GTF3C6, GTPBP1, GTPBP2, GTPBP3, GTPBP4, GTPBP6, GTPBP8, GTSE1, GTSE1-DT, GUCD1, GUCY1A2, GUF1, GUK1, GULP1, GUSB, GUSBP1, GUSBP11, GUSBP2, GVQW3, GXYLT1,
GXYLT2, GYG1, GYG2P2, GYS1, GZF1, H1-0, H1-10, H1-2, H1-4, H1-9P, H2AC10P, H2AC11, H2AC12, H2AC13, H2AC14, H2AC15, H2AC16, H2AC17, H2AC20, H2AC21, H2AC25, H2AC2P, H2AC4, H2AC6, H2AC7,
H2AC8, H2AC9P, H2AJ, H2AX, H2AZ1, H2AZ2, H2AZ2-DT, H2AZP7, H2BC10, H2BC11, H2BC12, H2BC13, H2BC14, H2BC15, H2BC16P, H2BC17, H2BC18, H2BC21, H2BC26, H2BC2P, H2BC3, H2BC4, H2BC5, H2BC6, H2BC7,
H2BC8, H3-3A, H3-3B, H3C1, H3C10, H3C11, H3C12, H3C4, H3C7, H3C9P, H4C1, H4C13, H4C16, H4C2, H4C3, H4C4, H4C5, H4C8, H6PD, HAAO, HABP4, HACD1, HACD2, HACD3, HACE1,
HACL1, HACL2, HADHA, HADHB, HAGH, HAGHL, HAGLR, HAND2, HAND2-AS1, HAPLN1, HAPSTR1, HARBI1, HARS1, HARS2, HAS2-AS1, HAS3, HASPIN, HAT1, HAUS1, HAUS2, HAUS3, HAUS4, HAUS5, HAUS5-DT, HAUS7,
HAUS8, HAVCR2, HAX1, HBD, HBE1, HBEGF, HBG2, HBP1, HBS1L, HCCS, HCCS-DT, HCFC1, HCFC1R1, HCFC2, HCG18, HCG20, HCG25, HCG27, HCG9, HCN3, HCP5, HDAC1, HDAC10, HDAC11, HDAC11-AS1,
HDAC2, HDAC3, HDAC4, HDAC4-AS1, HDAC5, HDAC6, HDAC7, HDAC8, HDAC9, HDDC2, HDDC3, HDGF, HDGFL2, HDGFL3, HDHD2, HDHD3, HDHD5, HDHD5-AS1, HDIP1, HDLBP, HEATR1, HEATR3, HEATR5A, HEATR5A-DT, HEATR5B,
HEATR6, HEBP1, HEBP2, HECA, HECTD1, HECTD2, HECTD3, HECTD4, HECW2, HECW2-AS1, HEG1, HEIH, HELB, HELLS, HELQ, HELZ, HEMK1, HEMK2, HEPHL1, HERC1, HERC2P2, HERC3, HERC4, HERC5, HERC6,
HERPUD1, HERPUD2, HERPUD2-AS1, HES1, HES4, HES6, HEXA, HEXA-AS1, HEXB, HEXD, HEXIM1, HEXIM2, HEXIM2-AS2, HEY1, HEY2, HEY2-AS1, HGH1, HGS, HGSNAT, HHAT, HHEX, HIBADH, HIBCH, HIC1, HID1,
HIF1A, HIF1AN, HIGD1A, HIGD2A, HIGD2B, HIKESHI, HILPDA, HILPDA-AS1, HINFP, HINT1, HINT3, HIP1, HIP1R, HIPK1, HIPK1-AS1, HIPK2, HIPK3, HIRA, HIRIP3, HIST1H3B, HIST1H3C, HIST2H2AA3, HIVEP1, HIVEP2, HJURP,
HJV, HK1, HK2, HK2-DT, HLA-DMA, HLA-DMB, HLA-DOA, HLA-E, HLCS, HLCS-AS1, HLF, HLTF, HLX, HM13, HM13-AS1, HMBOX1, HMBS, HMCES, HMG20A, HMG20B, HMGA1, HMGA2, HMGB1, HMGB1P50, HMGB2,
HMGB3, HMGB3P22, HMGB3P28, HMGCL, HMGCR, HMGCS1, HMGN1, HMGN1P10, HMGN2, HMGN3, HMGN3-AS1, HMGN4, HMGN5, HMGXB3, HMGXB4, HMMR, HMOX1, HMOX2, HNF4G, HNRNPA0, HNRNPA1, HNRNPA2B1, HNRNPA3, HNRNPAB, HNRNPC,
HNRNPD, HNRNPDL, HNRNPF, HNRNPH1, HNRNPH2, HNRNPH3, HNRNPK, HNRNPL, HNRNPLL, HNRNPM, HNRNPMP2, HNRNPR, HNRNPU, HNRNPUL1, HNRNPUL2, HNRNPUL2-BSCL2, HOMER1, HOMER2, HOMER3, HOMEZ, HOOK2, HOOK3, HOTAIRM1, HOXA1, HOXA10-HOXA9,
HOXA13, HOXA4, HOXA5, HOXA6, HOXB-AS1, HOXB2, HOXB6, HOXC-AS1, HOXC10, HOXC13, HOXC4, HOXC9, HOXD1, HOXD10, HOXD11, HOXD3, HOXD8, HOXD9, HP1BP3, HPCAL1, HPF1, HPN, HPRT1, HPS1, HPS3,
HPS4, HPS5, HPS6, HPSE, HRAS, HRCT1, HRH1, HRK, HROB, HS1BP3, HS1BP3-IT1, HS2ST1, HS3ST3A1, HS3ST3B1, HSBP1, HSBP1L1, HSCB, HSD11B1L, HSD11B2, HSD17B1-AS1, HSD17B10, HSD17B11, HSD17B12, HSD17B14, HSD17B4,
HSD17B6, HSD3B7, HSD52, HSDL1, HSDL2, HSF1, HSF2, HSF2BP, HSP90AA1, HSP90AB1, HSP90B1, HSPA12A, HSPA13, HSPA14, HSPA1B, HSPA2, HSPA2-AS1, HSPA4, HSPA4L, HSPA5, HSPA5-DT, HSPA6, HSPA8, HSPA9, HSPB1,
HSPB6, HSPB9, HSPBAP1, HSPBP1, HSPD1, HSPE1, HSPE1-MOB4, HSPG2, HSPH1, HTATSF1, HTD2, HTR5A, HTR6, HTR7, HTR7P1, HTRA1, HTRA2, HTT, HTT-AS, HUS1, HUWE1, HYAL2, HYAL3, HYCC1, HYCC2,
HYLS1, HYMAI, HYOU1, HYPK, IAH1, IARS1, IARS2, IBA57, IBA57-DT, IBTK, ICA1L, ICAM3, ICAM4, ICE1, ICE2, ICMT, ICMT-DT, ID1, ID2, ID2-AS1, ID3, ID4, IDE, IDH1, IDH1-AS1,
IDH2, IDH3A, IDH3B, IDH3G, IDI1, IDI2-AS1, IDNK, IDS, IDUA, IER2, IER3, IER3IP1, IER5, IER5L, IFFO2, IFI16, IFI27L1, IFI35, IFI6, IFIT5, IFITM2, IFNAR1, IFNAR2, IFNGR1, IFNGR2,
IFRD1, IFRD2, IFT122, IFT140, IFT172, IFT20, IFT22, IFT25, IFT27, IFT38, IFT43, IFT46, IFT52, IFT54, IFT56, IFT57, IFT70A, IFT70B, IFT74, IFT74-AS1, IFT80, IFT81, IFT88, IFTAP, IGBP1,
IGDCC4, IGF1R, IGF2BP1, IGF2BP2, IGF2BP3, IGF2R, IGFBP1, IGFBP3, IGFBP6, IGFBP7-AS1, IGFLR1, IGHD6-6, IGHMBP2, IGHV3-16, IGSF11, IGSF3, IGSF8, IGSF9, IK, IKBKB, IKBKB-DT, IKBKG, IKZF2, IKZF4, IKZF5,
IL11RA, IL12A, IL12B, IL13RA1, IL15RA, IL17D, IL17RA, IL17RC, IL17RD, IL18R1, IL19, IL1R1, IL1RAP, IL20RA, IL20RB, IL21R, IL23A, IL3RA, IL4I1, IL4R, IL5, IL5RA, IL6, IL6R, IL6ST,
IL6ST-DT, IL7, ILF2, ILF3, ILF3-DT, ILK, ILKAP, ILRUN, ILRUN-AS1, IMMP1L, IMMP2L, IMMT, IMP3, IMP4, IMPA1, IMPA2, IMPACT, IMPDH1, IMPDH2, INAFM1, INAVA, INCENP, INF2, ING1, ING2,
ING2-DT, ING3, ING4, ING5, INHBA, INIP, INKA1, INKA2, INKA2-AS1, INO80, INO80B, INO80B-WBP1, INO80C, INO80E, INPP1, INPP4A, INPP4B, INPP5A, INPP5B, INPP5E, INPP5F, INPP5K, INPPL1, INSIG1, INSIG1-DT,
INSIG2, INSR, INSRR, INTS1, INTS10, INTS11, INTS12, INTS13, INTS14, INTS15, INTS2, INTS3, INTS4, INTS5, INTS6, INTS6-AS1, INTS7, INTS8, INTS9, INVS, IP6K1, IP6K2, IPMK, IPO11, IPO13,
IPO4, IPO5, IPO7, IPO8, IPO9, IPO9-AS1, IPPK, IQANK1, IQCB1, IQCC, IQCE, IQCH, IQCH-AS1, IQCK, IQCN, IQGAP1, IQGAP2, IQGAP3, IQSEC1, IRAG1-AS1, IRAK1, IRAK1BP1, IRAK2, IRAK4, IREB2,
IRF1, IRF2, IRF2-DT, IRF2BP1, IRF2BP2, IRF2BPL, IRF3, IRF6, IRF7, IRF9, IRGQ, IRS1, IRS2, IRX3, IRX4, IRX4-DT, ISCA1, ISCA2, ISCU, ISG15, ISG20, ISG20L2, ISL1, ISL1-DT, ISL2,
ISLR2, ISOC1, ISOC2, IST1, ISY1, ISY1-RAB43, ITCH, ITFG1, ITFG2, ITFG2-AS1, ITGA10, ITGA2, ITGA3, ITGA4, ITGA5, ITGA6, ITGA7, ITGA8, ITGA9-AS1, ITGAE, ITGAM, ITGAV, ITGB1, ITGB1-DT, ITGB1BP1,
ITGB2, ITGB3BP, ITGB4, ITGB5, ITGB7, ITGB8, ITK, ITM2C, ITPK1, ITPKA, ITPKB, ITPKC, ITPR1, ITPR1-DT, ITPR2, ITPR3, ITPRID2, ITPRIP, ITPRIPL1, ITPRIPL2, ITSN1, ITSN2, IVD, IVNS1ABP, IWS1,
IZUMO4, JADE1, JADE2, JADE3, JAG1, JAGN1, JAK2, JAKMIP1, JAKMIP1-DT, JAM3, JARID2, JARID2-AS1, JAZF1, JCAD, JKAMP, JMJD1C, JMJD1C-AS1, JMJD4, JMJD6, JMJD8, JMY, JOSD1, JOSD2, JPH2, JPT1,
JPT2, JPX, JRK, JRKL, JSRP1, JTB, JTB-DT, JUN, JUNB, JUND, JUP, KANK1, KANK2, KANK3, KANSL1, KANSL1-AS1, KANSL1L, KANSL2, KANSL3, KANTR, KARS1, KAT14, KAT2A, KAT2B, KAT5,
KAT6A, KAT6B, KAT7, KAT8, KATNA1, KATNAL2, KATNB1, KATNBL1, KATNIP, KAZALD1, KAZALD1-DT, KAZN, KBTBD11, KBTBD11-AS1, KBTBD11-OT1, KBTBD2, KBTBD3, KBTBD4, KBTBD6, KBTBD6-DT, KBTBD7, KBTBD8, KCMF1, KCNA4, KCNAB2,
KCNB1, KCNC3, KCNC4, KCNC4-DT, KCNE1, KCNG1, KCNG3, KCNH1, KCNH2, KCNH3, KCNH5, KCNH6, KCNIP2, KCNIP2-AS1, KCNIP3, KCNJ11, KCNJ2, KCNK1, KCNK15, KCNK2, KCNMA1, KCNMB4, KCNQ1OT1, KCNQ5, KCP,
KCTD1, KCTD10, KCTD11, KCTD12, KCTD13, KCTD14, KCTD15, KCTD16, KCTD17, KCTD18, KCTD19, KCTD2, KCTD20, KCTD21, KCTD21-AS1, KCTD3, KCTD5, KCTD6, KCTD7, KCTD9, KDELR1, KDELR2, KDELR3, KDF1, KDM1A,
KDM1B, KDM2A, KDM2B, KDM3A, KDM3B, KDM4A, KDM4B, KDM4C, KDM4D, KDM5A, KDM5B, KDM5C, KDM6A, KDM6B, KDM7A, KDM7A-DT, KDM8, KDSR, KDSR-DT, KEAP1, KGD4, KHDC1, KHDC1-AS1, KHDC4, KHDRBS1,
KHK, KHNYN, KHSRP, KIAA0232, KIAA0319, KIAA0319L, KIAA0513, KIAA0586, KIAA0753, KIAA0825, KIAA0930, KIAA1143, KIAA1191, KIAA1328, KIAA1549, KIAA1586, KIAA1671, KIAA1958, KIAA2013, KICS2, KIDINS220, KIF11, KIF14, KIF15, KIF16B,
KIF18A, KIF18B, KIF1B, KIF20A, KIF20B, KIF21A, KIF21B, KIF22, KIF23, KIF23-AS1, KIF26A, KIF27, KIF2A, KIF2C, KIF3A, KIF3B, KIF4A, KIF5B, KIF6, KIF7, KIF9, KIFAP3, KIFBP, KIFC1, KIFC2,
KIFC3, KIN, KIRREL1, KIRREL3, KIRREL3-AS3, KIT, KITLG, KIZ, KLC1, KLC2, KLC4, KLF10, KLF11, KLF13, KLF16, KLF2, KLF2-DT, KLF3, KLF4, KLF5, KLF6, KLF7, KLHDC1, KLHDC10, KLHDC2,
KLHDC3, KLHDC4, KLHDC8B, KLHDC9, KLHL11, KLHL12, KLHL17, KLHL18, KLHL2, KLHL20, KLHL21, KLHL22, KLHL24, KLHL25P1, KLHL26, KLHL27, KLHL28, KLHL35, KLHL36, KLHL38, KLHL42, KLHL7, KLHL8, KLK2, KLKP1,
KLLN, KLRG1, KLRK1, KMT2A, KMT2B, KMT2C, KMT2D, KMT2E, KMT5A, KMT5B, KMT5C, KNL1, KNOP1, KNSTRN, KNTC1, KPNA1, KPNA2, KPNA3, KPNA4, KPNA5, KPNA6, KPNA7, KPNB1, KPNB1-DT, KPTN,
KRABD2, KRABD3, KRABD4, KRAS, KRCC1, KREMEN1, KREMEN2, KRI1, KRIT1, KRR1, KRT15, KRT17, KRT18, KRT5, KRT7, KRT73-AS1, KRT78, KRT8, KRT80, KRT8P12, KRTAP5-5, KRTAP5-AS1, KRTCAP2, KSR1, KSR2,
KTI12, KTN1, KTN1-AS1, KXD1, KYAT1, KYAT3, L2HGDH, L3HYPDH, L3MBTL1, L3MBTL2, L3MBTL3, L3MBTL4, LACC1, LACTB, LACTB2, LACTB2-AS1, LAD1, LAIR1, LAMA2, LAMA3, LAMB1, LAMB2, LAMB3, LAMB4, LAMC1,
LAMC2, LAMP1, LAMP3, LAMTOR1, LAMTOR2, LAMTOR3, LAMTOR4, LAMTOR5, LAMTOR5-AS1, LANCL1, LANCL2, LAP3, LAPTM4A, LAPTM4B, LAPTM5, LARGE1, LARP1, LARP1B, LARP4, LARP4B, LARP4B-DT, LARP6, LARP7, LARS1, LARS2,
LAS1L, LASP1, LATS1, LATS2, LAX1, LAYN, LBHD1, LBR, LBX2, LCA5, LCA5L, LCDR, LCEP1, LCMT1, LCMT1-AS1, LCMT2, LCOR, LCORL, LCP1, LDAH, LDB1, LDB2, LDB3, LDHA, LDHB,
LDLR, LDLRAD3, LEF1, LEF1-AS1, LEKR1, LEMD2, LEMD3, LENG1, LENG8, LENG8-AS1, LEO1, LEPROTL1, LETM1, LETM2, LETMD1, LFNG, LGALS1, LGALS3, LGALS3BP, LGALS8, LGALS8-AS1, LGI4, LGMN, LGR4, LGR6,
LHFPL1, LHFPL6, LHPP, LHX2, LHX6, LHX9, LIAS, LIAT1, LIFR, LIFR-AS1, LIG1, LIG3, LIG4, LIMA1, LIMCH1, LIMD1, LIMK1, LIMK2, LIMS1, LIN37, LIN52, LIN54, LIN7B, LIN7C, LIN9,
LINC-PINT, LINC-ROR, LINC00173, LINC00240, LINC00339, LINC00460, LINC00467, LINC00471, LINC00472, LINC00473, LINC00504, LINC00513, LINC00620, LINC00629, LINC00632, LINC00635, LINC00652, LINC00662, LINC00665, LINC00667, LINC00670, LINC00680, LINC00706, LINC00839, LINC00847,
LINC00853, LINC00857, LINC00863, LINC00869, LINC00881, LINC00886, LINC00896, LINC00910, LINC00933, LINC00937, LINC00940, LINC00941, LINC00954, LINC00958, LINC00964, LINC00973, LINC01010, LINC01011, LINC01018, LINC01089, LINC01107, LINC01108, LINC01111, LINC01115, LINC01116,
LINC01117, LINC01126, LINC01128, LINC01132, LINC01134, LINC01140, LINC01144, LINC01152, LINC01168, LINC01179, LINC01215, LINC01229, LINC01251, LINC01260, LINC01270, LINC01271, LINC01275, LINC01278, LINC01285, LINC01291, LINC01336, LINC01347, LINC01350, LINC01353, LINC01356,
LINC01359, LINC01399, LINC01409, LINC01431, LINC01460, LINC01465, LINC01485, LINC01502, LINC01524, LINC01531, LINC01535, LINC01537, LINC01547, LINC01551, LINC01558, LINC01564, LINC01567, LINC01569, LINC01572, LINC01589, LINC01600, LINC01606, LINC01607, LINC01623, LINC01629,
LINC01635, LINC01671, LINC01686, LINC01694, LINC01703, LINC01716, LINC01730, LINC01775, LINC01778, LINC01779, LINC01806, LINC01824, LINC01844, LINC01849, LINC01852, LINC01890, LINC01956, LINC01962, LINC01970, LINC01972, LINC01979, LINC02009, LINC02015, LINC02018, LINC02026,
LINC02028, LINC02029, LINC02098, LINC02122, LINC02159, LINC02166, LINC02175, LINC02209, LINC02226, LINC02236, LINC02251, LINC02268, LINC02274, LINC02280, LINC02282, LINC02288, LINC02321, LINC02356, LINC02361, LINC02366, LINC02371, LINC02434, LINC02453, LINC02458, LINC02482,
LINC02525, LINC02532, LINC02569, LINC02593, LINC02609, LINC02613, LINC02614, LINC02615, LINC02693, LINC02709, LINC02724, LINC02733, LINC02739, LINC02762, LINC02777, LINC02784, LINC02831, LINC02843, LINC02846, LINC02851, LINC02863, LINC02869, LINC02872, LINC02882, LINC02901,
LINC02980, LINC02983, LINC02987, LINC03002, LINC03009, LINC03011, LINC03014, LINC03015, LINC03033, LINC03052, LINC03100, LINC03143, LINC03146, LINGO1, LINS1, LIPA, LIPE, LIPT1, LIPT2, LIPT2-AS1, LITAF, LITATS1, LIX1L, LIX1L-AS1, LLGL1,
LLGL2, LLPH, LLPH-DT, LMAN1, LMAN1L, LMAN2, LMBR1, LMBR1L, LMBRD1, LMBRD2, LMF1, LMF2, LMLN, LMNA, LMNB1, LMNB1-DT, LMNB2, LMO1, LMO4, LMO7, LMTK1, LMTK2, LMX1B, LMX1B-DT, LNC-LBCS,
LNCATV, LNCOC1, LNCOG, LNP1, LNPEP, LNPK, LNX2, LOC100130612, LOC100131496, LOC100287808, LOC100288637, LOC100289230, LOC100419046, LOC100419318, LOC100422399, LOC100505942, LOC100506235, LOC100507053, LOC100507250, LOC100652758, LOC100996437, LOC100996660, LOC101926907, LOC101927259, LOC101927557,
LOC101927572, LOC101927609, LOC101927657, LOC101927687, LOC101927702, LOC101927839, LOC101927993, LOC101928053, LOC101928450, LOC101928965, LOC101929270, LOC101929408, LOC101929494, LOC101929566, LOC101929609, LOC102723324, LOC102723834, LOC102723838, LOC102724023, LOC102724087, LOC102724594, LOC105274304, LOC105369147, LOC105369167, LOC105369728,
LOC105369885, LOC105370024, LOC105370047, LOC105370103, LOC105370532, LOC105370645, LOC105370792, LOC105370941, LOC105371062, LOC105371083, LOC105371200, LOC105371240, LOC105371430, LOC105372165, LOC105372253, LOC105372295, LOC105372424, LOC105372430, LOC105372480, LOC105372705, LOC105372988, LOC105373418, LOC105373496, LOC105375743, LOC105376060,
LOC105377261, LOC105378482, LOC107984010, LOC107984643, LOC107984948, LOC107985020, LOC107985532, LOC107986277, LOC112268475, LOC122526780, LOC124900193, LOC124900217, LOC124900268, LOC124900275, LOC124900339, LOC124900372, LOC124900414, LOC124900430, LOC124900554, LOC124900637, LOC124901355, LOC124901405, LOC124901582, LOC124901619, LOC124901990,
LOC124902013, LOC124902108, LOC124902280, LOC124902453, LOC124902629, LOC124902752, LOC124902769, LOC124902847, LOC124903031, LOC124903398, LOC124903523, LOC124903629, LOC124903667, LOC124903670, LOC124903852, LOC124903931, LOC124904039, LOC124904048, LOC124904154, LOC124904522, LOC124904613, LOC124904642, LOC124904695, LOC124904795, LOC124904890,
LOC124904917, LOC124904963, LOC124905013, LOC124905119, LOC124905134, LOC124905258, LOC124906712, LOC124907725, LOC124907880, LOC124908064, LOC127814295, LOC284788, LOC339298, LOC375196, LOC388282, LOC389602, LOC645967, LOC646012, LOC729732, LOC730098, LOC730668, LOH12CR2, LOLI1, LONP1, LONP2,
LONRF1, LONRF3, LOX, LOXL1, LOXL1-AS1, LOXL2-AS1, LOXL3, LPAR1, LPCAT1, LPCAT2, LPCAT3, LPCAT4, LPIN1, LPIN2, LPP, LPP-AS2, LPXN, LRATD1, LRATD2, LRBA, LRCH1, LRCH3, LRCH4, LRFN4, LRGUK,
LRIF1, LRIG1, LRIG2, LRIG2-DT, LRIG3, LRIG3-DT, LRMDA, LRP1, LRP10, LRP11, LRP11-AS1, LRP12, LRP2, LRP2BP, LRP3, LRP4, LRP4-AS1, LRP5, LRP6, LRP8, LRPAP1, LRPPRC, LRR1, LRRC1, LRRC14,
LRRC20, LRRC23, LRRC24, LRRC27, LRRC28, LRRC34, LRRC36, LRRC37A3, LRRC37A5P, LRRC37B, LRRC40, LRRC41, LRRC42, LRRC45, LRRC46, LRRC47, LRRC49, LRRC51, LRRC57, LRRC58, LRRC59, LRRC61, LRRC63, LRRC71, LRRC74B,
LRRC75A, LRRC75B, LRRC78P, LRRC8A, LRRC8B, LRRC8C, LRRC8C-DT, LRRC8D, LRRCC1, LRRFIP1, LRRFIP2, LRRIQ1, LRRIQ3, LRRK2, LRRTM3, LRSAM1, LRWD1, LSG1, LSM1, LSM10, LSM11, LSM12, LSM14A, LSM14B, LSM2,
LSM3, LSM4, LSM5, LSM6, LSM7, LSM8, LSP1, LSP1P4, LSR, LSS, LTA4H, LTAP1, LTB4R, LTBP1, LTBP2, LTBP3, LTBP4, LTN1, LTO1, LTV1, LUC7L, LUC7L2, LUC7L3, LUCAT1, LUM,
LURAP1L-AS1, LUZP1, LUZP2, LY6E, LY6K, LY6S-AS1, LYAR, LYL1, LYN, LYPD5, LYPD6, LYPD6B, LYPLA1, LYPLA2, LYPLAL1, LYPLAL1-DT, LYRM1, LYRM2, LYRM4, LYRM7, LYRM9, LYSET, LYSMD1, LYSMD2, LYSMD3,
LYSMD4, LYST, LZIC, LZTFL1, LZTR1, LZTS2, LZTS3, M6PR, MACF1, MACIR, MACO1, MACROD1, MACROD2, MACROD2-IT1, MACROH2A1, MAD1L1, MAD2L1, MAD2L1BP, MAD2L2, MADCAM1, MADD, MAEA, MAF, MAF1, MAFA,
MAFB, MAFF, MAFG, MAFK, MAFTRR, MAGEB2, MAGEC1, MAGED1, MAGED2, MAGEF1, MAGEH1, MAGI1, MAGI1-IT1, MAGI2, MAGI2-AS3, MAGI3, MAGIX, MAGOH, MAGOH-DT, MAGOHB, MAGT1, MAIP1, MAK16, MALAT1, MALSU1,
MALT1, MAML1, MAML2, MAML3, MAMLD1, MAMSTR, MAN1A1, MAN1A2, MAN1B1, MAN1B1-DT, MAN1C1, MAN2A1, MAN2A2, MAN2B2, MAN2C1, MANBA, MANBAL, MANEA-DT, MANEAL, MANF, MAOA, MAP1A, MAP1LC3A, MAP1LC3B, MAP1S,
MAP2, MAP2K1, MAP2K2, MAP2K3, MAP2K4, MAP2K4P1, MAP2K5, MAP2K5-DT, MAP2K6, MAP2K7, MAP3K1, MAP3K10, MAP3K11, MAP3K12, MAP3K13, MAP3K14, MAP3K15, MAP3K2, MAP3K2-DT, MAP3K20, MAP3K3, MAP3K4, MAP3K5, MAP3K6, MAP3K7,
MAP3K8, MAP3K9, MAP3K9-DT, MAP4, MAP4K1, MAP4K2, MAP4K3, MAP4K3-DT, MAP4K4, MAP4K5, MAP7, MAP7-AS1, MAP7D1, MAP7D2, MAPDA, MAPK1, MAPK10, MAPK12, MAPK14, MAPK1IP1L, MAPK3, MAPK6, MAPK6-DT, MAPK7, MAPK8,
MAPK8IP1, MAPK8IP3, MAPK9, MAPKAP1, MAPKAPK3, MAPKAPK5, MAPKAPK5-AS1, MAPKBP1, MAPRE1, MAPRE2, MAPRE3, MAPT, MARCHF10, MARCHF2, MARCHF4, MARCHF5, MARCHF6, MARCHF6-DT, MARCHF7, MARCHF8, MARCHF9, MARCKSL1, MARCOL, MARF1, MARK1,
MARK2, MARK3, MARK4, MARS1, MARS2, MARVELD1, MARVELD2, MASCRNA, MASP1, MAST1, MAST2, MAST4, MASTL, MAT1A, MAT2A, MAT2B, MATCAP1, MATCAP2, MATN1, MATN1-AS1, MATR3, MAU2, MAVS, MAX, MAZ,
MBD1, MBD2, MBD3, MBD3L1, MBD4, MBD5, MBD6, MBIP, MBLAC2, MBNL1, MBNL3, MBOAT1, MBOAT2, MBOAT7, MBTD1, MBTPS1, MBTPS2, MCAM, MCAT, MCC, MCCC1, MCCC2, MCEE, MCF2L, MCFD2,
MCIDAS, MCL1, MCM10, MCM2, MCM3, MCM3AP, MCM3AP-AS1, MCM4, MCM5, MCM6, MCM7, MCM8, MCM8-AS1, MCM9, MCMBP, MCOLN1, MCOLN2, MCPH1, MCPH1-DT, MCRIP1, MCRIP2, MCRIP2P2, MCRS1, MCTP2, MCTS1,
MCTS2, MCUB, MCUR1, MDC1, MDFIC, MDGA1, MDH1, MDH1B, MDH2, MDM2, MDM4, MDN1, MDP1, ME1, ME2, ME3, MEA1, MEAF6, MEAK7, MECOM, MECP2, MECR, MED1, MED10, MED11,
MED12, MED12L, MED13, MED13L, MED14, MED15, MED16, MED17, MED18, MED19, MED20, MED22, MED23, MED24, MED25, MED26, MED27, MED28, MED28-DT, MED29, MED30, MED31, MED4, MED6, MED7,
MED8, MED9, MEF2A, MEF2C, MEF2C-AS1, MEF2D, MEFV, MEGF8, MEIG1, MEIS1, MEIS2, MELK, MELTF, MELTF-AS1, MEMO1, MEMO1P4, MEN1, MEPCE, MERTK, MESD, MEST, MET, METAP1, METAP1D, METAP2,
Metazoa_SRP, METRN, METRNL, METTL1, METTL13, METTL14, METTL14-DT, METTL15, METTL16, METTL17, METTL18, METTL21A, METTL22, METTL23, METTL25, METTL25B, METTL26, METTL2A, METTL2B, METTL3, METTL4, METTL5, METTL6, METTL8, METTL9,
MEX3A, MEX3B, MEX3C, MEX3D, MFAP2, MFAP3, MFAP4, MFF, MFF-DT, MFGE8, MFHAS1, MFN1, MFN2, MFSD1, MFSD11, MFSD12, MFSD2A, MFSD6, MFSD8, MGA, MGAT1, MGAT2, MGAT4B, MGAT5B, MGC16275,
MGC27382, MGLL, MGME1, MGP, MGRN1, MGST1, MGST3, MHENCR, MIA2, MIA2-AS1, MIA3, MIATNB, MIB1, MIB2, MICA, MICAL1, MICAL2, MICAL3, MICALL1, MICALL2, MICOS10, MICOS10-DT, MICOS13, MICU1, MICU2,
MICU3, MID1IP1, MIDEAS, MIDEAS-AS1, MIDN, MIEF1, MIEF2, MIEN1, MIER1, MIER2, MIF, MIF4GD, MIF4GD-DT, MIGA1, MIGA2, MIIP, MILIP, MIMS1, MIMT1, MINCR, MINDY1, MINDY2, MINDY2-DT, MINDY3, MINDY4

Factor: BRCA1 (BRCA1 DNA repair associated)
